Relations of Homo sapiens LRRC46 in curated interaction databases, through Pathway Commons

LRRC46 interacts with ALDH4A1 (BioGRID) [PMID 33961781]; AMZ2 (IntAct/BioGRID) [PMID 26186194, 28514442]; CCDC12 (IntAct/BioGRID) [PMID 26186194, 28514442, 33961781]; DNAJC28 (IntAct/BioGRID) [PMID 26186194, 28514442, 33961781]; FZR1 (IntAct/BioGRID) [PMID 26186194, 28514442, 33961781]; HADHB (IntAct/BioGRID) [PMID 26186194, 28514442, 33961781]; HJURP (IntAct/BioGRID) [PMID 26186194, 28514442, 33961781]; INO80E (BioGRID) [PMID 26186194, 33961781]; LRSAM1 (IntAct/BioGRID) [PMID 26186194, 28514442, 33961781]; OSBP (IntAct/BioGRID) [PMID 26186194, 28514442, 33961781]; PACS2 (IntAct/BioGRID) [PMID 26186194, 28514442, 33961781]; PITX2 (IntAct/BioGRID) [PMID 26186194, 28514442, 33961781]; PLCD3 (IntAct/BioGRID) [PMID 26186194, 28514442, 33961781]; POLE (IntAct/BioGRID) [PMID 26186194, 28514442, 33961781]; POLE2 (IntAct/BioGRID) [PMID 26186194, 28514442, 33961781]; RPS4X (BioGRID) [PMID 33961781]; RPS4Y2 (BioGRID) [PMID 33961781]; RRP7A (IntAct/BioGRID) [PMID 26186194, 28514442, 33961781]; SIX4 (IntAct/BioGRID) [PMID 26186194, 28514442, 33961781]; SLC35A4 (BioGRID) [PMID 33961781]; SUGT1 (IntAct) [PMID 25036637]; TBP (IntAct/BioGRID) [PMID 26186194, 28514442, 33961781]; TFPT (IntAct/BioGRID) [PMID 26186194, 28514442, 33961781]; TYK2 (IntAct/BioGRID) [PMID 26186194, 28514442, 33961781]; UQCC1 (IntAct/BioGRID) [PMID 26186194, 28514442, 33961781].
LRRC46 interacts with WDR37 (IntAct/BioGRID) [PMID 26186194, 28514442, 33961781].